GO term: perinuclear region of cytoplasm
Species: Drosophila melanogaster
Database: Gene Ontology annotations
Description: Cytoplasm situated near, or occurring around, the nucleus.
Identifier: GO:0048471
Parent terms: is a cellular anatomical structure; part of cytoplasm
Child terms with annotated genes: perinuclear endoplasmic reticulum (7)
Aspect: cellular component
Evidence codes: IBA biological aspect of ancestor; IDA direct assay; IEA electronic annotation; ISS sequence or structural similarity

Genes annotated directly (65):
- Vha55 (Vacuolar H[+]-ATPase 55kD subunit): located in, IDA PMID:16735441
- tapas (tapas): located in, IDA PMID:25287931
- mbl (muscleblind): located in, IDA PMID:20652497
- chic (chickadee): located in, IDA PMID:22976306
- RanGAP (Ran GTPase activating protein): is active in, IBA | located in, IDA PMID:11702947; IDA PMID:26308891
- gus (gustavus): located in, IDA PMID:12479811; IDA (part of invertebrate nurse cell) PMID:20123973
- Mlf (Myelodysplasia/myeloid leukemia factor): located in, IDA PMID:14622141
- Nhe3 (Na[+]/H[+] hydrogen exchanger 3): located in, IDA PMID:18628302
- neur (neuralized): located in, IDA PMID:12852858
- CRIF (CR6-interacting factor): located in, IDA PMID:25483042
- Fhos (Formin homology 2 domain containing): located in, IDA PMID:22422652; IDA PMID:24553290
- sqh (spaghetti squash): colocalizes with, IDA PMID:21169990
- koi (klaroid): located in, IDA PMID:18820457; IEA
- ben (bendless): located in, IDA PMID:19141674
- Pdi (Protein disulfide isomerase): located in, IDA PMID:17470283
- nuf (nuclear fallout): located in, IDA PMID:17914057
- ncd (non-claret disjunctional): colocalizes with, IDA PMID:25390693
- msk (moleskin): located in, IDA PMID:17699602
- NetB (Netrin-B): located in, IDA (part of neuron) PMID:29513217; IEA
- alphaTub84D (alpha-Tubulin at 84D): located in, IDA PMID:25390693
- Abi (Abelson interacting protein): located in, IDA PMID:17804420
- Hsp83 (Heat shock protein 83): is active in, IBA | located in, IDA PMID:22902557; IEA
- Mapmodulin (mapmodulin): located in, ISS
- mael (maelstrom): located in, IDA PMID:17428915; IEA
- krimp (krimper): located in, IDA PMID:17428915; IEA
- Plod (procollagen lysyl hydroxylase): located in, IDA PMID:20888931
- FBXO11 (F-box protein 11): located in, IDA PMID:19684574
- Cul2 (Cullin 2): located in, IDA PMID:26206612
- SCCRO3 (Squamous cell carcinoma-related oncogene 3): located in, ISS
- Rab11 (Rab11): located in, IDA PMID:17914057
- mora (morgana): located in, IDA (existence overlaps mitotic interphase) PMID:31907206
- Diap1 (Death-associated inhibitor of apoptosis 1): located in, IDA PMID:21035895; IEA
- Chc (Clathrin heavy chain): located in, IDA PMID:20067992
- heca (headcase): located in, IDA PMID:23197702
- tum (tumbleweed): located in, IDA PMID:19297411
- GMF (Glia maturation factor): located in, IDA PMID:25308079; IEA
- Hakai (hakai): located in, IDA PMID:19682089; IEA
- l(2)efl (lethal (2) essential for life): located in, IDA PMID:25715399
- Gga (Golgi-localized, gamma-adaptin ear containing, ARF binding protein): located in, IDA PMID:20067992
- dlg1 (discs large 1): located in, IDA PMID:18501681
- Diap2 (Death-associated inhibitor of apoptosis 2): located in, IDA PMID:9294184; IEA
- vas (vasa): located in, IDA PMID:2384213; IDA PMID:24910301; IEA
- AGO1 (Argonaute-1): located in, IDA PMID:19684574; IDA PMID:33693718
- Tsp68C (Tetraspanin 68C): located in, IDA PMID:15480416
- cuff (cutoff): located in, IDA PMID:17363252
- klar (klarsicht): is active in, IBA | located in, IDA PMID:10556085; IDA PMID:15579692; IDA PMID:18820457; IEA
- Rilpl (Rab interacting lysosomal protein like): located in, IDA PMID:30115618
- alphaTub67C (alpha-Tubulin at 67C): located in, IDA PMID:25390693
- Msp300 (Muscle-specific protein 300 kDa): located in, IDA PMID:16415344; IEA
- alphaTub84B (alpha-Tubulin at 84B): located in, IDA PMID:25390693
- Gclc (Glutamate-cysteine ligase catalytic subunit): located in, IDA PMID:19036725
- Kebab (Kinetochore and EB1 associated basic protein): located in, IDA PMID:21912673; IEA
- Golgin97 (Golgin 97): located in, IDA PMID:16882688
- svr (silver): located in, IDA PMID:20386952; IEA
- wash (washout): located in, IDA PMID:22275148
- TBPH (TAR DNA-binding protein-43 homolog): located in, IDA PMID:23307927; IDA PMID:23727833
- orb2 (orb2): located in, IDA PMID:23209437; IEA
- Rep (Rab escort protein): located in, IDA PMID:10082978; IEA
- Arl8 (ADP ribosylation factor-like 8): located in, IDA PMID:30115618
- Lerp (lysosomal enzyme receptor protein): located in, IDA PMID:20067992
- Dcr-2 (Dicer-2): located in, IDA PMID:25483042
- cher (cheerio): colocalizes with, IDA PMID:24091012
- SH3PX1 (SH3 and PX domain containing 1): located in, IDA PMID:26459243
- Charon (charon): located in, IDA PMID:27527593
- Ptp61F (Protein tyrosine phosphatase 61F): located in, IDA PMID:17804420

Genes annotated directly: located in, IEA (42):
AGO3 armi asp asun aub aux btz CG12012 CG15118 CG9067 CLIP-190 cnn cry eIF4H1 Epg5 Exo84 gammaTub23C Grip84 Grip91 Hrs Hsc70-4 l(3)mbn Lam Mekk1 Mgat1
msps Nasp Nin otu Patronin per PICK1 ple Rae1 Sec71 spir spn-E tim Trmt112 Trs20 tud unc-45

Genes annotated directly: is active in, IBA (10):
- ASPP (Ankyrin-repeat, SH3-domain, and Proline-rich-region containing Protein)
- EDTP (Egg-derived tyrosine phosphatase)
- Gp93 (Glycoprotein 93)
- Hrb27C (Heterogeneous nuclear ribonucleoprotein at 27C)
- Hrb87F (Heterogeneous nuclear ribonucleoprotein at 87F)
- Hrb98DE (Heterogeneous nuclear ribonucleoprotein at 98DE)
- nanos (nanos)
- Ndfip (Nedd4 family interacting protein)
- Past1 (Putative Achaete Scute Target 1)
- scaf6 (SR-related CTD associated factor 6)

Further genes annotated to more specific terms (7):
ninaE, Osbp, S, CG3860, Cnx99A, PIG-T, Catsup
